ribonucleoside-diphosphate reductase complex
Arabidopsis thaliana, Gene Ontology annotations

An enzyme complex composed of 2-4 or more subunits, which usually contains nonheme iron and requires ATP for catalysis. Catalyzes the formation of 2'-deoxyribonucleoside diphosphate from ribonucleoside diphosphate, using either thioredoxin disulfide or glutaredoxin disulfide as an acceptor.

Identifier: GO:0005971
Synonyms: ribonucleotide reductase complex; RNR complex
Parent terms: is a oxidoreductase complex; part of cytosol
Aspect: cellular component
Evidence codes: IBA biological aspect of ancestor; ISS sequence or structural similarity

Genes annotated directly (2):
- RNR1 (ribonucleotide reductase 1): part of, IBA
- RNR2A (ribonucleotide reductase 2A): part of, ISS PMID:10542051
